Organism: Homo sapiens
Source: Probes & Drugs

Targets (6):
- CCNA1 (cyclin A1): biochemical pActivity 4.57
- CDK1 (cyclin dependent kinase 1): cellular pActivity 4.57
- CDK2 (cyclin dependent kinase 2): biochemical pActivity 4.57
- MGMT (O-6-methylguanine-DNA methyltransferase): biochemical pActivity 6.89
- CCNA2 (cyclin A2): biochemical pActivity 4.57
- CCNB1 (cyclin B1): cellular pActivity 4.57

Compound: PD182842
